Organism: Mus musculus
Source: singleCellBase
Tissue: Cerebella

Markers, PMID 30220501 (2):
- Pecam1 (platelet/endothelial cell adhesion molecule 1)
- Cd34 (CD34 antigen)

Cell type: Endothelial cells, Cerebella
Subtypes: Endothelial precursors
Papers: A Single-Cell Transcriptional Atlas of the Developing Murine Cerebellum
